# ZNF362 (zinc finger protein 362)

Organism: Homo sapiens
Source: ChEA3 tissue library, skin
Content: genes co-expressed with the factor in samples of this tissue

Co-expressed genes (300):
THRA, VEGFB, LIMS2, PALM, TSPAN18, SSBP3, BGN, DVL3, SLC35E2B, GLI3, BAHCC1, BMF, ALAD, CYB5R3, MRAS, NFIX, TNFSF12, ZMIZ1, BOC, RP11-640N20.9, SKI, MIMS2, KAZN, PCDHGC3, POLDIP3,
MARCKSL1, RAB11B, EFS, AEBP1, CDIPT, RERE, OLFM2, PHF2, NATD1, MGRN1, CRTC1, ELFN1, DAAM2, NFIC, RP11-959I15.1, ZNF358, PIK3R2, CTDSP1, GYPC, LDB1, HUNK, SELENON, MSC, RNPEPL1, ANTXR1,
SEL1L2, TMCC2, TTYH3, NFYC, SOX12, RARA, APBB1, EPHX1, TMEM198B, TUBB4A, RTN2, USF2, TMEM175, ACSS1, SYNGR1, WDTC1, GAP43, GNG7, EFNB3, SORBS3, TIMP2, FXYD6, FHL3, PTOV1, ZMIZ2,
TPP1, HNRNPUL1, NXF1, SLC7A8, SMG6, MBD6, TRPC5, SOX10, CABLES1, HEYL, CCS, ARHGAP33, PNMA8B, HSPA2, BHLHE41, HGSNAT, ZCCHC24, PPIC, PREB, NDFIP1, MEGF8, HRH2, AC138969.4, CDH22, FRZB,
RTL8C, LGR5, AGAP2, HOXC4, TTYH2, RP3-468K18.7, LRP3, MAP2K7, DDAH2, C1QTNF12, CADM1, TTC28, NRBP2, MXD4, ABR, CYGB, SUFU, CTB-33G10.1, BTBD2, TNFRSF14, PKD1, GLI2, VAMP2, GMPR, DCHS1,
MAPK7, SEMA6C, ABCD1, IRF2BPL, ULK1, WBP2, CIRBP, UNK, MLLT1, HMG20B, FZD2, MCRIP1, PHACTR1, SERPING1, MMP17, NAPA, TFPT, SNRNP70, FLOT1, RADIL, CPSF1, PRELP, RPS6KA2, ISYNA1, CRIP2,
STAT6, GFRA3, RAB24, IL11RA, SFTPC, KCNQ4, ARHGEF40, GABBR1, HDAC5, SPON2, RAB7A, LZTS1, SCAMP4, KANK2, SEC16B, PMP22, CLCN7, PTMS, C1QTNF5, KCTD15, RP11-193F5.4, APCDD1, TOM1, TMEM200C, DEAF1,
TBX2, HDAC4, SETBP1, IQSEC1, ST3GAL4, NPEPL1, DIRAS1, FAM156B, GOLGA7B, KIT, PLXND1, NACC2, STXBP1, ADAMTS2, DYRK1B, CTSA, SAMD14, MTSS2, NCOA5, ADGRA2, KCNAB2, FAM222A, PHF21A, SCARF2, RAB5B,
NCOR2, TMEM94, MICAL1, SORCS2, BICRA, C14orf132, FNDC10, HEPH, ZNF703, NPIPB3, SLCO2A1, SGSM2, ASPNAT, WIZ, GPR137B, SHISA5, FHIP2B, NEO1, TGFB1I1, FBRSL1, VANGL2, CRTC3, NID1, BRPF3, PRIMA1,
ADAMTS10, BSN, MAGED1, GIGYF1, CTDSP2, KDM4B, ZBTB4, CUEDC1, SDC2, GATAD2B, GUSB, ULK3, MATCAP1, GNAS, WDR81, ATN1, RP11-555K2.2, NRTN, GREB1, SOX13, LMF2, PKN1, BRD4, PLOD3, SEMA4C,
HSF4, CFAP410, EFHD1, SIX5, SLC6A8, EN1, NFATC4, EMC10, NPIPA1, GDI1, CTD-2576F9.1, PACS2, C1orf35, FOXO6, LZTR1, BACH2, ATP6V0C, SEPTIN5, FZD1, AUTS2, MYL9, MEF2D, RIMBP2, CTB-1144G6.5, RING1,
NISCH, OLFML1, JUND, MAPK3, USP11, FYN, PCDHGA12, RP11-261B23.1, CD81, TBC1D17, TBC1D20, SLITRK2, DIP2C, RNF208, MFSD12, PLVAP, KCNJ12, CBX7, ATP10A, FAM229A, SHISA4, NINJ1, S100A1, TMEM240, NFATC1
